Organism: Gallus gallus
Source: Gene Ontology annotations
Aspect: biological process
Evidence codes: IEA electronic annotation

Genes annotated directly (1):
- NUDCD3 (NudC domain containing 3): involved in, IEA

GO term: protein localization to pericentriolar material
A process in which a protein is transported to, or maintained in, a location within a pericentriolar material.
Identifier: GO:1905793
Synonyms: protein localisation in pericentriolar material; protein localisation to pericentriolar material; protein localization in pericentriolar material
Parent terms: is a protein localization to centrosome
